Organism: Homo sapiens
Source: Harmonizome
Gene-disease associations curated from genetic association studies

coronary artery disease; p-selectin: SELP
  disease cluster belonging to disease group cardiovascular (Genetic Association Database)
osteoporosis, postmenopausal; radius fractures: IL6
  disease cluster belonging to disease group metabolic (Genetic Association Database)
serum amyloid a protein: HPS5, LDHA, SAA1
  disease cluster belonging to disease group metabolic (Genetic Association Database)
addison disease; autoimmune diseases;: PTPN22
  disease cluster belonging to disease group immune (Genetic Association Database)
vascular endothelial growth factor: VEGFA
  disease cluster belonging to disease group cardiovascular (Genetic Association Database)
asbestos-associated pulmonary disorders: GSTM1, NAT2
  disease cluster belonging to disease group other (Genetic Association Database)
idiopathic recurrent miscarriage.: HMOX1
  disease cluster belonging to disease group reproduction (Genetic Association Database)
coronary artery disease; hemochromatosis: HFE
  disease cluster belonging to disease group cardiovascular (Genetic Association Database)
enantiomers of ibuprofen: CYP2C8, CYP2C9
  disease cluster belonging to disease group pharmacogenomic (Genetic Association Database)
adenocarcinoma; colorectal neoplasms;: TP53
  disease cluster belonging to disease group cancer (Genetic Association Database)
anemia, sickle cell; sickle cell anemia; trachoma: HBB, HP
  disease cluster belonging to disease group unknown (Genetic Association Database)
antiphospholipid syndrome; thrombophilia; thrombosis: F2, F5, MTHFR
  disease cluster belonging to disease group unknown (Genetic Association Database)
stroke; insulin resistance: F7
  disease cluster belonging to disease group cardiovascular (Genetic Association Database)
heart rate variability traits: DCLK1, NEIL3
  disease cluster belonging to disease group cardiovascular (Genetic Association Database)
arrhythmias, cardiac; arrhythmogenic right ventricular dysplasia: DSC2, DSG2, JUP, PKP2
  disease cluster belonging to disease group cardiovascular (Genetic Association Database)
arterial occlusive diseases; myeloproliferative disorders; thrombosis: JAK2
  disease cluster belonging to disease group cardiovascular (Genetic Association Database)
cholesterol, hdl; triglycerides; lipids; lipoproteins: APOA5, APOC3
  disease cluster belonging to disease group metabolic (Genetic Association Database)
arterial occlusive diseases; hypertension: GNB3
  disease cluster belonging to disease group cardiovascular (Genetic Association Database)
autoimmune diseases; skin diseases, genetic; vitiligo: AIRE
  disease cluster belonging to disease group immune (Genetic Association Database)
carcinoma, squamous cell; cervical intraepithelial neoplasia; cervical neoplasm; squamous cell carcinoma; uterine cervical neoplasms: CYP2E1, TP53
  disease cluster belonging to disease group cancer (Genetic Association Database)
bile duct neoplasms; cholangiocarcinoma;: ABCC2
  disease cluster belonging to disease group cancer (Genetic Association Database)
chromosome aberrations; chromosome abnormality; cleft lip; cleft palate: IRF6
  disease cluster belonging to disease group unknown (Genetic Association Database)
periodontal attachment loss; periodontitis; tooth mobility: IL1A, IL1B
  disease cluster belonging to disease group infection (Genetic Association Database)
alveolar bone loss; mandibular diseases; maxillary diseases; periodontitis: FCGR2A
  disease cluster belonging to disease group unknown (Genetic Association Database)
lupus erythematosus, systemic; seizures: FCGR2A, FCGR3A, FCGR3B, HLA-DQB1, HLA-DRB1
  disease cluster belonging to disease group immune (Genetic Association Database)
alcohol amnestic disorder; alcoholism; alzheimer disease; alzheimer's disease: ACE, APOE
  disease cluster belonging to disease group neurological (Genetic Association Database)
chronic renal failure; fibrosis; focal segmental glomsclerosis; glomerulosclerosis, focal segmental; kidney failure, chronic: TGFB1
  disease cluster belonging to disease group unknown (Genetic Association Database)
potassium response to spironolactone: NR3C2
  disease cluster belonging to disease group pharmacogenomic (Genetic Association Database)
hip bone loss and fracture: MTHFR
  disease cluster belonging to disease group aging (Genetic Association Database)
gastritis; stomach neoplasms: CYP2E1, GSTM1, GSTT1, HRAS, XRCC1, XRCC3
  disease cluster belonging to disease group cancer (Genetic Association Database)

Collection: GAD Gene-Disease Associations
